Organism: Macaca mulatta
Source: Gene Ontology annotations
Aspect: molecular function
Further genes annotated only to more specific terms: 702
Evidence codes: IBA biological aspect of ancestor; IEA electronic annotation; ISS sequence or structural similarity

Genes annotated directly (5):
- FOXH1 (forkhead box H1): enables, IEA | contributes to, IEA
- GATA4 (GATA binding protein 4): enables, IEA | contributes to, IEA
- SMAD3 (SMAD family member 3): contributes to, IEA | enables, IEA
- SMAD4 (SMAD family member 4): contributes to, IEA
- VDR (vitamin D receptor): enables, IEA | contributes to, IEA

Genes annotated directly: enables, IEA (492):
A0A1D5Q2R6, A0A5F8A5A0, A0A5F8ALM3, AHDC1, AHR, ALX4, ARNT, ARNT2, ASCL1, ASCL2, ATF1, ATF2, ATF3, ATF4, ATF5, ATF6, ATF6B, ATF7, BACH1, BACH2, BARX2, BATF, BATF2, BATF3, BCL6,
BMAL1, BMAL2, CARF, CEBPA, CEBPB, CEBPD, CEBPE, CEBPG, CLOCK, CRAMP1, CREB1, CREB3, CREB3L1, CREB3L2, CREB3L3, CREB3L4, CREB5, CREBL2, CREBRF, CREBZF, CREM, CRX, CSRNP1, CSRNP2, CSRNP3,
CTCF, DACH1, DBP, DDIT3, DHRS12, DMBX1, E2F1, E2F2, E2F3, E2F4, E2F5, E2F6, E2F7, E2F8, EBF1, EBF2, EBF3, EBF4, EGR1, EGR2, EGR3, EHF, ELF1, ELF2, ELF3,
ELF4, ELF5, ELK1, ELK3, ELK4, EOMES, EPAS1, ERF, ERFL, ERG, ESR1, ESR2, ESRRA, ESRRB, ESRRG, ETS1, ETS2, ETV1, ETV2, ETV3, ETV3L, ETV4, ETV5, ETV6, ETV7,
F7FBW6, F7HNX0, FEV, FLI1, FOS, FOSB, FOSL1, FOSL2, FOXA1, FOXA2, FOXA3, FOXB1, FOXB2, FOXC1, FOXC2, FOXD1, FOXD2, FOXD3, FOXE1, FOXE3, FOXF1, FOXF2, FOXG1, FOXI1, FOXI2,
FOXI3, FOXJ1, FOXJ2, FOXJ3, FOXK1, FOXK2, FOXL2, FOXN1, FOXO1, FOXO3, FOXO4, FOXO6, FOXP1, FOXP2, FOXP3, FOXP4, FOXQ1, FOXR1, FOXR2, FOXS1, GABPA, GATA1, GATA2, GATA3, GATA5,
GATA6, GCM1, GLI2, GLI3, GMEB1, GRHL1, GRHL2, GRHL3, GSC2, GSX1, GSX2, HAND1, HAND2, HELT, HES6, HEY1, HEY2, HEYL, HIC1, HIF1A, HIF3A, HINFP, HLF, HNF1A, HNF1B,
HNF4A, HNF4G, HOXA1, HOXA13, HOXA2, HOXA3, HOXA4, HOXA5, HOXA6, HOXA7, HOXB1, HOXB2, HOXB4, HOXB5, HOXB6, HOXB7, HOXB8, HOXC13, HOXC4, HOXC5, HOXC6, HOXC8, HOXD1, HOXD10, HOXD13,
HOXD3, HOXD4, HOXD8, IKZF1, INSM1, INSM2, IRF1, IRF2, IRF3, IRF4, IRF5, IRF6, IRF7, IRF8, IRF9, JDP2, JUN, JUNB, JUND, KLF11, KLF12, KLF15, KLF16, KLF2, KLF4,
KLF7, LBX1, LEF1, LHX1, LMX1B, LOC114672301, LOC698459, LOC700600, LOC702793, LOC714689, LOC719262, MAF, MAFA, MAFB, MAFF, MAFG, MAFK, MECOM, MEF2A, MEF2C, MEOX1, MEOX2, MESP1, MESP2, MGA,
MITF, MNT, MRTFA, MSC, MSGN1, MTF1, MYB, MYC, MYCL, MYCN, MYOD1, MYOG, MYPOP, NEUROD1, NEUROD2, NEUROG3, NFAT5, NFATC1, NFATC2, NFATC3, NFATC4, NFE2, NFE2L1, NFE2L2, NFE2L3,
NFIA, NFIB, NFIC, NFIL3, NFIX, NFKB2, NFX1, NFXL1, NFYA, NFYB, NFYC, NKX2-1, NKX2-4, NKX2-5, NKX2-6, NKX2-8, NKX6-2, NOBOX, NPAS2, NR1D1, NR1D2, NR1H2, NR1H3, NR1H4, NR1I2,
NR1I3, NR2C1, NR2C2, NR2E1, NR2E3, NR2F1, NR2F2, NR2F6, NR3C1, NR3C2, NR4A1, NR4A2, NR4A3, NR5A1, NR5A2, NR6A1, NRF1, NRL, OLIG2, ONECUT1, ONECUT2, ONECUT3, OTX1, OTX2, PAX2,
PAX4, PAX5, PAX6, PAX7, PAX8, PBX1, PBX2, PBX3, PBX4, PDX1, PGR, PITX1, PITX2, PITX3, POU1F1, POU2F1, POU2F2, POU2F3, POU3F1, POU3F2, POU3F3, POU3F4, POU4F1, POU4F2, POU5F1,
POU6F1, POU6F2, PPARA, PPARD, PRDM16, PURB, RARA, RARB, RARG, RBPJ, RBPJL, REL, RELA, RELB, REST, RFX1, RFX2, RFX3, RFX4, RFX5, RFX6, RFX7, RFX8, RORA, RORB,
RORC, RREB1, RUNX1, RUNX2, RUNX3, RXRA, RXRB, RXRG, SATB1, SATB2, SCX, SIM1, SIM2, SIX1, SIX2, SIX4, SMAD1, SMAD2, SNAI3, SOHLH1, SOHLH2, SOX10, SOX11, SOX17, SOX18,
SOX21, SOX30, SOX4, SOX6, SOX8, SP1, SPDEF, SPI1, SPIB, SPIC, SREBF1, SREBF2, SRF, SRY, STAT1, STAT2, STAT3, STAT4, STAT5A, STAT5B, STAT6, TAL1, TBR1, TBX1, TBX10,
TBX15, TBX18, TBX19, TBX2, TBX20, TBX21, TBX22, TBX3, TBX4, TBX5, TBX6, TBXT, TCF12, TCF15, TCF21, TCF3, TCF4, TCF7L2, TCFL5, TEAD1, TEAD2, TEAD3, TEF, TFAP2A, TFAP2C,
TFAP2D, TFAP2E, TFCP2, TFCP2L1, TFE3, TFEB, THAP10, THRA, THRB, TLX1, TLX2, TLX3, TP53, TP63, TP73, TRPS1, TULP3, UBP1, USF1, USF2, VAX1, XBP1, YY1, ZBTB14, ZBTB17,
ZBTB7A, ZBTB7B, ZGPAT, ZHX1, ZHX3, ZIC3, ZKSCAN2, ZKSCAN3, ZNF133, ZNF174, ZNF202, ZNF219, ZNF24, ZNF341, ZNF35, ZNF367, ZNF410

Genes annotated directly: enables, IEA; IBA (11):
HSF4, FOXN3, HSF1, ATOH8, PRDM1, IKZF3, FOXM1, GTF2IRD1, THAP1, HSF2, MYRF

Genes annotated directly: enables, IBA (70):
- A0A5F7ZCU8
- A0A5F8AFF0
- A0A5F8AIU9
- A0A5F8AIY3
- A0A5F8APR5
- A0A5F8ARM9
- A0A5F8AUF4
- BCL11A
- BCL11B
- CDX4 (caudal type homeobox 4)
- E4F1
- FEZF1 (FEZ family zinc finger 1)
- GFI1 (growth factor independent 1 transcriptional repressor)
- GPBP1 (GC-rich promoter binding protein 1)
- GPBP1L1 (GC-rich promoter binding protein 1 like 1)
- GTF2I
- HOXB9 (homeobox B9)
- HOXC9 (homeobox C9)
- IKZF4 (IKAROS family zinc finger 4)
- IKZF5 (IKAROS family zinc finger 5)
- LOC100426567 (uncharacterized LOC100426567)
- LOC106994818 (uncharacterized LOC106994818)
- LOC695938 (zinc finger protein 98)
- LOC701129 (uncharacterized LOC701129)
- LOC717304 (Putative KRAB domain-containing protein ZNF788)
- MAX (MYC associated factor X)
- MNX1 (motor neuron and pancreas homeobox 1)
- PKNOX1 (PBX/knotted 1 homeobox 1)
- PKNOX2 (PBX/knotted 1 homeobox 2)
- PLAG1 (PLAG1 zinc finger)
- PLAGL1 (PLAG1 like zinc finger 1)
- POGZ (pogo transposable element derived with ZNF domain)
- ZBED3 (zinc finger BED-type containing 3)
- ZBTB24 (zinc finger and BTB domain containing 24)
- ZFP64 (ZFP64 zinc finger protein)
- ZNF140 (zinc finger protein 140)
- ZNF212 (zinc finger protein 212)
- ZNF239 (zinc finger protein 239)
- ZNF248 (zinc finger protein 248)
- ZNF296 (zinc finger protein 296)
- ZNF335 (zinc finger protein 335)
- ZNF350 (zinc finger protein 350)
- ZNF358 (zinc finger protein 358)
- ZNF366 (zinc finger protein 366)
- ZNF382 (zinc finger protein 382)
- ZNF391 (zinc finger protein 391)
- ZNF395 (zinc finger protein 395)
- ZNF407 (zinc finger protein 407)
- ZNF462 (zinc finger protein 462)
- ZNF467 (zinc finger protein 467)
- ZNF487 (zinc finger protein 487)
- ZNF497 (zinc finger protein 497)
- ZNF507 (zinc finger protein 507)
- ZNF514 (zinc finger protein 514)
- ZNF524 (zinc finger protein 524)
- ZNF567 (zinc finger protein 567)
- ZNF581 (zinc finger protein 581)
- ZNF613 (zinc finger protein 613)
- ZNF652 (zinc finger protein 652)
- ZNF671 (zinc finger protein 671)
- ZNF672 (zinc finger protein 672)
- ZNF704 (zinc finger protein 704)
- ZNF707 (zinc finger protein 707)
- ZNF710 (zinc finger protein 710)
- ZNF740 (zinc finger protein 740)
- ZNF770 (zinc finger protein 770)
- ZNF774 (zinc finger protein 774)
- ZNF821 (zinc finger protein 821)
- ZNF827 (zinc finger protein 827)
- ZUP1 (zinc finger containing ubiquitin peptidase 1)

Genes annotated directly: enables, IBA; IEA (17):
- CDX1 (caudal type homeobox 1)
- CDX2 (caudal type homeobox 2)
- F7HFM6
- FOXN2 (forkhead box N2)
- FOXN4 (forkhead box N4)
- HOXD9 (homeobox D9)
- HSF5
- HSFX3
- IKZF2 (IKAROS family zinc finger 2)
- LOC106995433
- LOC106995434
- MYRFL (myelin regulatory factor like)
- PRDM10 (PR/SET domain 10)
- SLC2A4RG (SLC2A4 regulator)
- ZNF148 (zinc finger protein 148)
- ZNF281 (zinc finger protein 281)
- ZNF639 (zinc finger protein 639)

Genes annotated directly: enables, IEA; ISS (6):
- AR (androgen receptor)
- NFKB1 (nuclear factor kappa B subunit 1)
- NKX3-1 (NK3 homeobox 1)
- PPARG (peroxisome proliferator activated receptor gamma)
- SOX9
- TFAP2B

GO term: DNA-binding transcription factor activity
A transcription regulator activity that modulates transcription of gene sets via selective and non-covalent binding to a specific double-stranded genomic DNA sequence (sometimes referred to as a motif) within a cis-regulatory region. Regulatory regions include promoters (proximal and distal) and enhancers. Genes are transcriptional units, and include bacterial operons.
Identifier: GO:0003700
Synonyms: DNA binding transcription factor activity; gene-specific transcription factor activity; sequence-specific DNA binding transcription factor activity
Parent terms: is a transcription regulator activity
Child terms with annotated genes: DNA-binding transcription factor activity, RNA polymerase II-specific (1219); DNA-binding transcription activator activity (412); DNA-binding transcription repressor activity (271); ligand-modulated transcription factor activity (59)
